# Sarcoma_Filion09_20genes

Organism: Homo sapiens
Source: GeneSigDB
Tissue: Sarcoma
Study organism: Human
Platform: affy_U133A
Source paper: PMID 18855877, Table21

Table 2. Genes differentially overexpressed in EMC in the present study overlapping with the top 50 EMC-overexpressed genes in Subramanian et al [31]

Genes (19):
- ADIRF (adipogenesis regulatory factor)
- CLCN3 (Cl-/H+ antiporter 3)
- CPD (carboxypeptidase D)
- CTNND2 (catenin delta 2)
- DKK1 (dickkopf Wnt signaling pathway inhibitor 1)
- FADS2 (fatty acid desaturase 2)
- GCLC (glutamate-cysteine ligase catalytic subunit)
- LRP5 (LDL receptor related protein 5)
- MAN1A1 (mannosidase alpha class 1A member 1)
- NDRG2 (NDRG family member 2)
- NMB (neuromedin B)
- PAM (peptidylglycine alpha-amidating monooxygenase)
- PGAM2 (phosphoglycerate mutase 2)
- PHLDA1 (pleckstrin homology like domain family A member 1)
- PPARG (peroxisome proliferator activated receptor gamma)
- PPP1R3C (protein phosphatase 1 regulatory subunit 3C)
- RNF130 (ring finger protein 130)
- SNCA (synuclein alpha)
- SOD3 (superoxide dismutase 3)
